# Golgi organization

Organism: Sus scrofa
Source: Gene Ontology annotations
Aspect: biological process
Evidence codes: IBA biological aspect of ancestor; IEA electronic annotation; ISS sequence or structural similarity

A process that is carried out at the cellular level which results in the assembly, arrangement of constituent parts, or disassembly of the Golgi apparatus.

Genes annotated directly (5):
- BLZF1 (basic leucine zipper nuclear factor 1): involved in, IEA; IBA
- COG2 (component of oligomeric golgi complex 2): involved in, IEA; IBA
- GOLGA5 (golgin A5): involved in, IEA; IBA
- RAB1A (RAB1A, member RAS oncogene family): involved in, ISS
- RAB1B (RAB1B, member RAS oncogene family): involved in, ISS

Genes annotated directly: involved in, IEA (27):
- ARHGAP21 (Rho GTPase activating protein 21)
- COG1 (component of oligomeric golgi complex 1)
- COG3 (component of oligomeric golgi complex 3)
- COG8 (component of oligomeric golgi complex 8)
- DYNC2H1 (dynein cytoplasmic 2 heavy chain 1)
- FAM174B (family with sequence similarity 174 member B)
- FBXW8 (F-box and WD repeat domain containing 8)
- GAK (cyclin G associated kinase)
- HACE1 (HECT domain and ankyrin repeat containing E3 ubiquitin protein ligase 1)
- HTT (huntingtin)
- LMAN1 (lectin, mannose binding 1)
- MYO18A (myosin XVIIIA)
- OBSL1 (obscurin like cytoskeletal adaptor 1)
- OPTN (optineurin)
- RAB30 (RAB30, member RAS oncogene family)
- RAB43 (RAB43, member RAS oncogene family)
- RAB6B (RAB6B, member RAS oncogene family)
- RAB8A (RAB8A, member RAS oncogene family)
- STX17 (syntaxin 17)
- STX5 (syntaxin 5)
- SURF4 (surfeit 4)
- TRAPPC11 (trafficking protein particle complex subunit 11)
- TRAPPC12 (trafficking protein particle complex subunit 12)
- TRAPPC8 (trafficking protein particle complex subunit 8)
- USP6NL (USP6 N-terminal like)
- ZFP69B (ZFP69 zinc finger protein B)
- ZW10 (zw10 kinetochore protein)

Genes annotated directly: involved in, IBA (24):
A0A5G2QZ07 ATP8B4 TMED4 DYM COG7 TMED11 COG4 PI4K2B TANGO2 ATP8B2 TMED3 GOLGA2 ATP8B1 TMED6 TRIP11 LOC100524609 PI4K2A A0A4X1VAJ5 HID1 HUWE1 TMED7 A0A5G2QET8 TMED1 ATP8B3

Genes annotated directly: involved in, IBA; IEA (15):
ACBD3, TBC1D20, COG6, GOLPH3L, LYSMD3, GORASP1, TMED9, PLEKHM2, TMED10, TMED2, VPS51, LOC100156421, LRRK2, ARFGEF1, GORASP2

Further genes annotated to more specific terms (14):
VTI1B PLK3 YIPF7 GCC2 TMED5 VCPIP1 VTI1A VAMP7 USO1 VAMP4 BET1 PDCD10 FHDC1 YWHAZ

Identifier: GO:0007030
Synonyms: Golgi apparatus organization; Golgi organisation
Parent terms: is a organelle organization; part of endomembrane system organization
Child terms with annotated genes: vesicle fusion with Golgi apparatus (6); Golgi inheritance (5); Golgi ribbon formation (8); Golgi disassembly (2); Golgi reassembly (3)
